# developmental and epileptic encephalopathy 26

Organism: Caenorhabditis elegans
Source: Alliance of Genome Resources disease annotations
Evidence codes: IEA electronic annotation

A developmental and epileptic encephalopathy characterized by onset in the first years of life of seizures, developmental delay, intellectual disability, poor speech, and behavioral abnormalities that has material basis in heterozygous mutation in the KCNB1 gene on chromosome 20q13.

Associated genes (2):
- kvs-4 (BTB domain-containing protein;putative voltage-gated potassium channel subunit kvs-4): implicated via orthology, IEA based on KCNB1 (Hsa)
- kvs-5 (BTB domain-containing protein): implicated via orthology, IEA based on KCNB1 (Hsa)

Identifier: DOID:0080461
Synonyms: DEE26; early infantile epileptic encephalopathy 26; EIEE26; epileptic encephalopathy-26; KCNB1-related disorder
Parent terms: is a early infantile epileptic encephalopathy; is a autosomal dominant disease; is a developmental and epileptic encephalopathy
